Organism: Mus musculus
Source: Mouse Genome Informatics, Mammalian Phenotype annotations of single-gene genotypes

Genes whose perturbation gives this phenotype (11):
- Pik3r1 (phosphoinositide-3-kinase regulatory subunit 1): Pik3r1<tm1.1Geno>/Pik3r1<+> PMID:26974159
- Bscl2 (BSCL2 lipid droplet biogenesis associated, seipin): Bscl2<tm1.2Gliu>/Bscl2<tm1.2Gliu> PMID:24778225; Bscl2<tm1Geno>/Bscl2<tm1Geno> PMID:23680914
- Trib1 (tribbles pseudokinase 1): Trib1<tm1Aki>/Trib1<tm1Aki> PMID:23515163
- Sh3pxd2b (SH3 and PX domains 2B): Sh3pxd2b<tm1.1Arte>/Sh3pxd2b<tm1.1Arte> PMID:27711054
- Agpat2 (1-acylglycerol-3-phosphate O-acyltransferase 2): Agpat2<Gt(OST438470)Lex>/Agpat2<Gt(OST438470)Lex> PMID:21051554
- Ap1s2 (adaptor-related protein complex 1, sigma 2 subunit): Ap1s2<tm1Pschu>/Ap1s2<tm1Pschu> PMID:24928897; Ap1s2<tm1Pschu>/Y PMID:24928897
- Pck1 (phosphoenolpyruvate carboxykinase 1, cytosolic): Pck1<tm1.1Lre>/Pck1<tm1.1Lre> PMID:11792850
- Pparg (peroxisome proliferator activated receptor gamma): Pparg<tm1Auw>/Pparg<tm1Auw> PMID:14603033; Pparg<tm1Lja>/Pparg<+> PMID:15716267
- Bub1b (BUB1B, mitotic checkpoint serine/threonine kinase): Bub1b<tm1Jvd>/Bub1b<tm3.1Jvd> PMID:31738183; Bub1b<tm1Jvd>/Bub1b<tm1Jvd> PMID:31738183
- Cavin3 (caveolae associated 3): Cavin3<tm1Pemi>/Cavin3<tm1Pemi> PMID:24069528
- Reep1 (receptor accessory protein 1): Reep1<Gt(OST398247)Tigm>/Reep1<Gt(OST398247)Tigm> PMID:27638887

Phenotype: lipodystrophy
abnormal or degenerative conditions of the body's adipose tissue resulting in bodily or focal loss and the appearance of redistribution of fat tissue; adipose tissue loss may be total, partial, or localized
Identifier: MP:0011174
Parent terms: is a abnormal adipose tissue morphology
